microRNA set: WBP1LP2
Species: Homo sapiens
Database: miEAA, NPInter precursor

microRNAs (2):
hsa-mir-98 hsa-mir-196a-2
